PKA activation in glucagon signalling
Homo sapiens, Harmonizome dataset Reactome Pathways

Link: http://www.reactome.org/PathwayBrowser/#/R-HSA-164378
Set type: pathway
Association: protein-pathway associations from curated pathways
Measurement: association by literature curation

Genes (17):
- ADCY5 (adenylate cyclase 5)
- ADCY3 (adenylate cyclase 3)
- PRKACB (protein kinase cAMP-activated catalytic subunit beta)
- GNAS (GNAS complex locus)
- PRKAR1B (protein kinase cAMP-dependent type I regulatory subunit beta)
- ADCY2 (adenylate cyclase 2)
- PRKAR2A (protein kinase cAMP-dependent type II regulatory subunit alpha)
- ADCY4 (adenylate cyclase 4)
- PRKAR1A (protein kinase cAMP-dependent type I regulatory subunit alpha)
- PRKAR2B (protein kinase cAMP-dependent type II regulatory subunit beta)
- ADCY6 (adenylate cyclase 6)
- ADCY1 (adenylate cyclase 1)
- ADCY7 (adenylate cyclase 7)
- PRKACA (protein kinase cAMP-activated catalytic subunit alpha)
- PRKACG (protein kinase cAMP-activated catalytic subunit gamma)
- ADCY9 (adenylate cyclase 9)
- ADCY8 (adenylate cyclase 8)
